Transcription factor: YBX3 (Y-box binding protein 3)
Species: Homo sapiens
Database: ChEA3 tissue library, colon
Content: genes co-expressed with the factor in samples of this tissue

Co-expressed genes (300):
MAP7D1, RASGEF1C, AC002985.3, IRX6, PNLIPRP3, CD81, SFTPD, CTD-2026G22.1, ANGPTL5, RP11-40G16.1, RP11-497J7.2, RP11-169K16.8, DRC1, SLN, CDC27P2, TNNT3, ASIP, CASQ1, CIDEA, RAP1A, RP3-369A17.6, SCN4A, PSD, ART5, RAB3IL1,
CHURC1-FNTB, OLFM3, CCDC178, INMT-MINDY4, CTD-2510F5.6, ANP32B, THPO, GKAP1, GYPA, SLC5A7, RBAK-RBAKDN, TCEA2, SMIM43, CTD-2616J11.11, MYL2, CATSPER3, C7, CD5L, HFM1, CES1P1, FXYD6-FXYD2, CTSF, MARCHF10, RP11-15K19.2, NSMCE1,
FABP4, ARPC4-TTLL3, DRC11, RPS16, SYN2, ZNF833P, GARIN1B, CCDC154, VIT, CFAP61, PPP1R12C, BST2, RAMP1, CCDC102A, USP48, CASTOR1, AQP7P2, CYP4B1, PPP3CB, SHANK3, AQP7P3, LOXHD1, CASC3, PPP1R14A, TMEM151A,
PRPH, RALYL, NRG2, COX7A1, TRIM63, SYN1, S100A6, PCGF2, BEND5, ENOX1, RP11-793H13.10, PLAAT5, JAKMIP1, STIMATE-MUSTN1, DRP2, GRIN2C, PDE1A, SAXO4, KCNIP3, ZFP91-CNTF, ATN1, KRABD1, RABEPK, SNHG28, SNRPD2,
CCDC181, PKIG, ARHGEF25, GRIK5, TFAP2E, CCDC124, GALNT15, ZMAT2, DHX40P1, HTRA1, AC008074.1, DDX24, C1orf54, RALBP1, AQP7P4, DYDC1, OSMR, CHD3, ABCC8, CCDC136, SCNN1D, CUEDC2, SLC26A10P, GNB3, PTPRA,
RP11-641A6.5, MYL6, THSD7B, EVC2, NCOR2, TAC1, HOXD3, FAM13C, UPF2, CDO1, SUMO1P4, PACSIN1, GMPR, HOXD8, F8, VIP, ADGRB3, LIX1L, ZNF385B, STX4, SNTA1, PARP6, PPP1R3F, TOR1AIP1, CALD1,
ZNF222, DUSP26, ATP2A1, RP11-343C2.11, SLC9B2, MTCL3, NRAP, PTPN12, ELFN1, TNNI2, DLGAP3, RBM17, ANO2, NCAPH2, CIZ1, RHOA, WBP2, MARK4, BAG2, CTNNAL1, NAP1L1, COPS2, UBE2M, PTH1R, SRSF11,
TRIM8, TJAP1, GRIK3, EBF4, DBN1, TERF2, ZFP69, KAT8, HS3ST2, TSKS, MYOT, CTF1, EIF2B4, INTS9, SOBP, RTF2, PDLIM7, MPL, LUC7L3, ILKAP, NYAP1, PAM, SPAG7, GEM, ANGPTL4,
XAB2, RGS6, CUTC, AKAP8, FANCE, CHST10, LRRC23, FHL1, GET3, AURKC, PTOV1, SAFB, LDB1, KRABD3, CHD4, CPQ, ATP2B2, P3H3, FCN3, SLC2A4RG, CNTROB, DMPK, FBLN1, EIF2B3, FXR2,
PLCD4, SCMH1, GID4, MLLT1, AIMP1, ABL1, NAE1, LTBP3, C11orf68, POU6F1, FMO2, LRSAM1, KRI1, SNCG, RADIL, DENND5A, CHRDL2, TOP1MT, EBF3, SLC29A1, SARDH, GLIS2, NRBP1, KANK3, IL11RA,
PTPRN, TRA2A, ATP6V0C, PRDM16, SDCBP, FAM229B, TLE5, SEMA4C, EIF5B, USP39, NPR1, ZDHHC1, INTS10, ABCA8, CRTC3, RAB23, SAE1, RANBP9, HNRNPDL, PACSIN3, FNDC4, RP11-507K12.1, CFAP36, OTUD5, RP11-434D12.1,
OSBP2, TRAV8-2, ALKAL2, QKI, TMTC1, LEPR, CDH19, ABCB7, PDRG1, WASF1, LDLRAD3, FUBP3, SRRT, RNF112, RP11-468E2.4, FGFR1, TLE6, SRPK3, LOC102724594, DRC4, EVI5L, DDX54, RBM19, WASHC3, SUFU
